# ZNF695 (zinc finger protein 695)

Organism: Homo sapiens
Source: ChEA3, Enrichr query co-occurrence library
Content: the 300 genes that most often appear with the factor in gene lists submitted for enrichment analysis

Co-occurring genes (295):
AURKB, BIRC5, MCM10, CENPF, EXO1, GINS1, CDC25A, CDC6, CDCA5, CLSPN, MYBL2, DLGAP5, DTL, SLC25A15, FANCA, KIF15, CCNA2, HASPIN, OIP5, HELLS, DNA2, SKA3, MRPL36, KIF2C, RAD54L,
MELK, BLM, TTK, KIF14, ASPM, TOP2A, DIAPH3, HJURP, BRCA2, ZWINT, LMNB1, NUF2, CDC20, SKA1, SGO1, UBE2T, CENPU, RRM2, TRIP13, AUNIP, CDK1, MND1, ERCC6L, RAD51, UBE2C,
POLK, KIF11, CKAP2L, BUB1, GINS2, DEPDC1B, PLK1, CDCA2, CDC7, CDC45, MAD2L1, E2F8, WDHD1, DSCC1, TICRR, BUB1B, FOXM1, CDT1, CEP55, RAD51AP1, KIF20A, KIFC1, KNL1, MKI67, DDIAS,
FAM111B, SPC25, DEPDC1, CDCA8, NEIL3, ORC6, NCAPH, TPX2, PLK4, MCM4, KIF23, KIF4A, PBK, TYMS, CENPA, FANCI, CENPK, ARHGAP11A, CKS2, ESCO2, ATAD2, AURKA, POLE2, CHEK1, ATAD5,
CDKN3, PCLAF, NUSAP1, NEK2, CCNB2, CDC25C, CCNE2, HMMR, TK1, NDC80, NCAPG, ANLN, E2F7, CCNB1, PKMYT1, CDCA3, CHAF1B, PRC1, SACK1D, XRCC2, FANCD2, MTFR2, GTSE1, GINS4, CENPI,
PIMREG, ASF1B, E2F1, STIL, TROAP, ESPL1, FEN1, CHEK2, TEDC2, CENPE, EZH2, IQGAP3, MCM7, SHCBP1, CENPM, SGO2, E2F2, KIF18B, KPNA2, PSRC1, RACGAP1, UHRF1, ECT2, CIT, CDCA7,
RTKN2, CENPW, RNASEH2A, NCAPG2, TACC3, RECQL4, SPC24, TMEM97, RFC3, RMI2, PARPBP, PTTG1, BRCA1, STMN1, LRIG1, KIF18A, SAPCD2, POC1A, POPDC1, CENPH, NMU, MCM3, H2AX, RFC4, CCNF,
NCOA3, GPSM2, WDR62, MCM6, CCNE1, VRK1, SPAG5, MYBL1, RAD54B, TIMELESS, CBX2, CHAF1A, TRAIP, EGR1, SMC4, HMGB3, CDCA4, MIS18A, ABCB1, LRP8, MCM5, ZNF367, TMSB15A, PRR11, RUMY4,
POLR1B, UBE2S, KIF20B, CIP2A, PIF1, NASP, WDR76, PRIM1, HMGB2, VSIG2, CCDC150, SUV39H2, EME1, LGALS12, RDM1, KNTC1, CXCL10, FANCB, CENPO, LMNB2, ATF3, DNMT3B, CKAP2, CNTNAP2, CHRNA5,
PTP4A3, CENPL, APOBEC3B, RCC1, POLR1G, MYB, GMNN, INCENP, BARD1, CKS1B, NCAPD2, ADM, MTHFD2, FBXO5, POLA2, CTPS1, CENPN, CHTF18, SOX11, TONSL, HES6, BHLHE40, SALL4, IGF2BP1, GPRIN1,
MASTL, MEX3A, TMPO, MTBP, ZYG11A, DBF4, SCML2, SKP2, RCOR2, MCM8, SPDL1, RUMY2, PCNA, HOOK1, DONSON, RBL1, NUP210, GINS3, PAQR4, COASY, CCDC138, VCAN, TCF19, RUMY1, RET,
TRIM59, TGFBR3, GAS2L3, EPCAM, GDF15, LIN9, FLVCR1, GPRC5A, HMGA1, H2BC11, UCK2, NDC1, DSN1, PRIM2, GGH, FOS, TTF2, CXXC1, TEAD4, ADAMTS1
